# TORC1 signaling

Organism: Homo sapiens
Source: Gene Ontology annotations
Aspect: biological process
Evidence codes: IBA biological aspect of ancestor; IDA direct assay; IEA electronic annotation; IMP mutant phenotype; NAS non-traceable author statement

A series of intracellular molecular signals mediated by TORC1; TOR (target of rapamycin) in complex with at least Raptor (regulatory-associated protein of TOR), or orthologs of, and other signaling components.

Genes annotated directly (11):
- CARD11 (caspase recruitment domain family member 11): involved in, IMP PMID:28628108
- LAMTOR1 (late endosomal/lysosomal adaptor, MAPK and MTOR activator 1): involved in, NAS PMID:22980980
- LAMTOR2 (late endosomal/lysosomal adaptor, MAPK and MTOR activator 2): involved in, NAS PMID:22980980
- MTOR (mechanistic target of rapamycin kinase): acts upstream of or within, IMP PMID:31915252 | involved in, IDA PMID:12087098; IMP PMID:12718876; IDA PMID:17517883; IDA PMID:18372248; 15 more
- LAMTOR5 (late endosomal/lysosomal adaptor, MAPK and MTOR activator 5): involved in, NAS PMID:22980980
- MLST8 (MTOR associated protein MLST8): involved in, IMP PMID:12718876; IDA PMID:26678875; IDA PMID:28489822
- LAMTOR3 (late endosomal/lysosomal adaptor, MAPK and MTOR activator 3): involved in, NAS PMID:22980980
- LAMTOR4 (late endosomal/lysosomal adaptor, MAPK and MTOR activator 4): involved in, NAS PMID:22980980
- RPS6KB1 (ribosomal protein S6 kinase B1): acts upstream of or within, IMP PMID:31915252 | involved in, IBA
- LARP1 (La ribonucleoprotein 1, translational regulator): involved in, IMP PMID:25940091
- RPTOR (regulatory associated protein of MTOR complex 1): involved in, IDA PMID:12150926; IDA (part of cellular response to nutrient levels) PMID:12150926; IMP PMID:12718876; IDA (part of cellular response to nutrient levels) PMID:12747827; 9 more

Genes annotated directly: involved in, IBA (7):
RPS6KA1, RPS6KA2, RPS6KA3, RPS6KA4, RPS6KA5, RPS6KA6, RPS6KB2

Complexes and other annotated entities (1):
- Ragulator complex: involved in, NAS PMID:22980980

Identifier: GO:0038202
Synonyms: TORC1 signal transduction
Parent terms: is a TOR signaling
